Organism: Homo sapiens
Source: Enrichr library Rummagene signatures
Set type: gene sets mined from supplementary tables of open-access papers
Resource: https://rummagene.com/

Labelled up (32):
SNTB1 PPFIBP1 RGCC ZNRF3 AXIN2 ZNF703 RNF43 SLC39A10 IGFL2 APCDD1 IGFL3 PTGER2 SEMA3A KRTAP3-1 FAM171B ROR1 DDIT4L IGFL4 EVA1C NKD1 XKRX MAB21L4 TFPI2 LPAR1 LBH
MFSD2A BMP4 CYP24A1 TMEM64 BMP7 SNCAIP B3GNT2

Set: PMC4388387-pone.0122333.s005.xlsx-30 WTG Up-Our Study
Study: PMC4388387
